# ureteral obstruction

Organism: Homo sapiens
Source: Alliance of Genome Resources disease annotations
Evidence codes: IDA direct assay; IEA electronic annotation; IEP expression pattern

An urinary tract obstruction that is characterized by a blockage in one or both of the tubes (ureters) that carry urine from the kidneys to the bladder.

Associated genes (59):
- TNF (tumor necrosis factor): marker via orthology, IEA based on Tnf (Rno)
- MAPK1 (mitogen-activated protein kinase 1): implicated via orthology, IEA based on Mapk1 (Rno)
- GFER (growth factor, augmenter of liver regeneration): marker via orthology, IEA based on Gfer (Rno)
- SKIL (SKI like proto-oncogene): marker via orthology, IEA based on Skil (Rno)
- PDGFB (platelet derived growth factor subunit B): marker via orthology, IEA based on Pdgfb (Rno)
- NPPA (natriuretic peptide A): implicated via orthology, IEA based on Nppa (Rno)
- GJB6 (gap junction protein beta 6): marker via orthology, IEA based on Gjb6 (Rno)
- SCNN1A (sodium channel epithelial 1 subunit alpha): marker via orthology, IEA based on Scnn1a (Rno)
- ARG2 (arginase 2): marker via orthology, IEA based on Arg2 (Rno)
- CAT (catalase): marker via orthology, IEA based on Cat (Rno)
- PAK2 (p21 (RAC1) activated kinase 2): marker via orthology, IEA based on Pak2 (Rno)
- IRF5 (interferon regulatory factor 5): marker via orthology, IEA based on Irf5 (Rno)
- GJA4 (gap junction protein alpha 4): marker via orthology, IEA based on Gja4 (Rno)
- DRD1 (dopamine receptor D1): marker via orthology, IEA based on Drd1 (Rno)
- CASP9 (caspase 9): marker via orthology, IEA based on Casp9 (Rno)
- CFL1 (cofilin 1): marker via orthology, IEA based on Cfl1 (Rno)
- IL1B (interleukin 1 beta): implicated via orthology, IEA based on Il1b (Rno)
- CCN2 (cellular communication network factor 2): marker via orthology, IEA based on Ccn2 (Rno)
- ROMO1 (reactive oxygen species modulator 1): marker via orthology, IEA based on Romo1 (Rno)
- TNFRSF1B (TNF receptor superfamily member 1B): marker via orthology, IEA based on Tnfrsf1b (Rno)
- AVPR2 (arginine vasopressin receptor 2): marker via orthology, IEA based on Avpr2 (Rno)
- ICAM1 (intercellular adhesion molecule 1): marker via orthology, IEA based on Icam1 (Rno)
- ARG1 (arginase 1): marker via orthology, IEA based on Arg1 (Rno)
- SCNN1G (sodium channel epithelial 1 subunit gamma): marker via orthology, IEA based on Scnn1g (Rno)
- ABL1 (ABL proto-oncogene 1, non-receptor tyrosine kinase): marker via orthology, IEA based on Abl1 (Rno)
- IFNG (interferon gamma): implicated via orthology, IEA based on Ifng (Rno)
- IL1RN (interleukin 1 receptor antagonist): implicated, IDA PMID:21975862
- COL1A1 (collagen type I alpha 1 chain): marker via orthology, IEA based on Col1a1 (Rno)
- HSD11B2 (hydroxysteroid 11-beta dehydrogenase 2): marker via orthology, IEA based on Hsd11b2 (Rno)
- LUM (lumican): marker via orthology, IEA based on Lum (Rno)
- CYP2J2 (cytochrome P450 family 2 subfamily J member 2): implicated via orthology, IEA based on Cyp2j4 (Rno)
- CASP3 (caspase 3): marker via orthology, IEA based on Casp3 (Rno)
- FN1 (fibronectin 1): marker via orthology, IEA based on Fn1 (Rno)
- COL1A2 (collagen type I alpha 2 chain): marker via orthology, IEA based on Col1a2 (Rno)
- AKT1 (AKT serine/threonine kinase 1): marker via orthology, IEA based on Akt1 (Rno)
- CASP12 (caspase 12 (gene/pseudogene)): marker via orthology, IEA based on Casp12 (Rno)
- CCL11 (C-C motif chemokine ligand 11): marker, IEP PMID:15673311
- TNFRSF1A (TNF receptor superfamily member 1A): marker via orthology, IEA based on Tnfrsf1a (Rno)
- ACE (angiotensin I converting enzyme): implicated via orthology, IEA based on Ace (Rno)
- ADM (adrenomedullin): marker via orthology, IEA based on Adm (Rno)
- NQO1 (NAD(P)H quinone dehydrogenase 1): marker via orthology, IEA based on Nqo1 (Rno)
- ADAMTS1 (ADAM metallopeptidase with thrombospondin type 1 motif 1): marker via orthology, IEA based on Adamts1 (Rno)
- MTOR (mechanistic target of rapamycin kinase): marker via orthology, IEA based on Mtor (Rno)
- SCNN1B (sodium channel epithelial 1 subunit beta): marker via orthology, IEA based on Scnn1b (Rno)
- SELL (selectin L): implicated via orthology, IEA based on Sell (Rno)
- DDIT3 (DNA damage inducible transcript 3): marker via orthology, IEA based on Ddit3 (Rno)
- SERPINE1 (serpin family E member 1): marker via orthology, IEA based on Serpine1 (Rno)
- KEAP1 (kelch like ECH associated protein 1): marker via orthology, IEA based on Keap1 (Rno)
- B2M (beta-2-microglobulin): marker via orthology, IEA based on B2m (Rno)
- RELB (RELB proto-oncogene, NF-kB subunit): implicated via orthology, IEA based on Relb (Rno)
- HSPA5 (heat shock protein family A (Hsp70) member 5): marker via orthology, IEA based on Hspa5 (Rno)
- CASP7 (caspase 7): marker via orthology, IEA based on Casp7 (Rno)
- PARP1 (poly(ADP-ribose) polymerase 1): marker via orthology, IEA based on Parp1 (Rno)
- IRF1 (interferon regulatory factor 1): marker via orthology, IEA based on Irf1 (Rno)
- GJA5 (gap junction protein alpha 5): marker via orthology, IEA based on Gja5 (Rno)
- BECN1 (beclin 1): marker via orthology, IEA based on Becn1 (Rno)
- ADCY6 (adenylate cyclase 6): marker via orthology, IEA based on Adcy6 (Rno)
- EDN1 (endothelin 1): marker via orthology, IEA based on Edn1 (Rno)
- MAPK3 (mitogen-activated protein kinase 3): implicated via orthology, IEA based on Mapk3 (Rno)

Further genes annotated to more specific terms (4):
TIMP1, MMP9, BMP4, TBX18

Identifier: DOID:5199
Synonyms: ureteral obstructions
Parent terms: is a ureteral disease; is a urinary tract obstruction
Child terms with annotated genes: congenital anomalies of the kidney and urinary tract 2 (4)
